COLO668 (part 2 of 2)
Homo sapiens, Harmonizome dataset CCLE Cell Line Gene CNV Profiles

disease: carcinoma, oat cell (Cell Line Ontology, CLO_0002549)

Set type: cell line
Association: gene-cell line associations by copy number variation of gene across cell lines
Measurement: copy number variation by microarray

High copy number, continued:
PROZ, F10, F7, OR7E156P, SRGAP1, GNB1, TYW3, EDN2, OBI1-AS1, TBC1D4, LEPR, NCOR2, DZIP1, PCID2, HS6ST3, BIVM-ERCC5, ERCC5, METTL21EP, BLTP3B, GALR1, FGF14-AS2, FGF14-IT1, LRCH1, MYO5B, CBLN2,
LINC00460, CFAP53, CXXC1, MBD1, DAOA, DAOA-AS1, GPC6, MIR4320, SKA1, LINC00343, KLHL17, PLEKHN1, TNNI3K, FPGT-TNNI3K, MIR4306, FKSG29, UBAC2-AS1, MIR623, UBAC2, ARHGEF7, LINC00433, HES4, PERM1, ISG15, HIVEP3,
LINC02389, UGGT2, ZNF236, NUDT4, LIG4, KAZN, ATAD3A, TMEM240, BIVM, LRTM3, TEX30, POGLUT2, MGAT4C, ZFC3H1, THAP2, FAABTP, ING1, TRHDE-AS1, SSU72, SLC25A33, MZT1, LOC100130417, TSHZ1, PTGR3, SNORD58A,
SNORD58C, SNORD58B, RPL17, MIR1539, C18orf32, ACAA2, RPL17-C18orf32, RASA3, SCARNA17, LIPG, NEGR1, ABCC4, DOCK9, GTF2H3, DIS3, BORA, PRECSIT, ANKRD10, FBXO15, C18orf63, TIMM21, ZBTB7C, SLC10A2, TAFA2, MAPK4,
MRO, ME2, ELAC1, LOC400655, TBC1D15, MRS2P2, RAB21, MIR548AS, TPH2, DACH1, MIR4743, MBP, LINC00305, SERPINB8, LOC100505817, NOC2L, HMSD, SERPINB10, MIR5583-2, MIR5583-1, CLYBL, SMIM21, LINC01630, CIMAP2, LLPH,
TMBIM4, DNAJC3, SERPINB2, SS18, TBK1, LEMD3, MIR548Z, MIR548C, ESCO1, LINC00353, AURKAIP1, COMMD6, PSMA8, MXRA8, LOC148413, MRPL20, CCNL2, VWA1, ANKRD65, TMEM278, ATAD3C, ATAD3B, TMX3, TBC1D30, CD226,
LOC400654, MYO16-AS1, BAGE4, BAGE2, BAGE3, LOC100505776, RNU6-53P, ATP5F1A, RTTN, SLC16A7, CRYZ, HDHD2, IER3IP1, LOC284294, MIR320C1, DYRK2, CNDP1, ZNF407-AS1, SMAD2, ARK2N, HAUS1, SLITRK5, CNDP2, CYB5A, MIR4500,
ZNF407, PIAS2, MIR4500HG, LOC729950, DCC, FARP1, PIBF1, AQP4-AS1, SOCS6, MEX3C, DIPK1C, SAMD11, NAXD, ELOA3BP, ELOA2, ELOA3DP, ELOA3P, KATNAL2, CARS2, KLF12, GREB1L, SNRPD1, TNFSF13B, LRIG3, CPTP,
TAS1R3, DVL1, TAF4B, INTS11, PUSL1, ACAP3, DSEL, GNS, RAB20, MYCBP, RRAGC, LGR5, SYT4, TPGS2, LOC100288069, ANKS1B, ARK2C, LOXHD1, MIR548AV, MYO16, ABHD3, KC6, NETO1, IFNG, IRS2,
IL22, DYM, MIR5011, PLEKHM2, NOL4, COL4A1, MIR4744, AQP4, CHST9, DOK6, MSRB3, SNORA37, NALCN, MBD2, C18orf54, POLI, STARD6, LOC100505549, RNF223, SMAD7, PIK3C3, CTIF, DPY19L2, AGRN, COL4A2-AS1,
SERPINB7, GPC6-AS2, COL4A2, SCNN1D, FECH, ONECUT2, NARS1, BOD1L2, ST8SIA3, LINC-ROR, MIR3591, MIR122, RASSF3, HNRNPCL2, GJA9-MYCBP, GJA9, TXNL1, MIR4529, LOC100505474, MIR1-2, MIR133A1, CDH20, TMTC2, CDH19, IL26,
CCDC68, CAND1, RAB27B, TCF4, SAXO6, NALF1, GAREM1, MIR30C1, MIR30E, PMAIP1, DYNAP, C1orf159, TM9SF2, LINC01342, SERPINB5, MIR429, MIR200A, MIR200B, SERPINB13, SERPINB12, SERPINB4, VPS4B, KDSR, ZCCHC2, RPSAP52,
PHLPP1, WIF1, CCDC102B, HRH4, LINC00559, MIR4319, SETBP1, RIT2, MC4R, SERPINB11, ALPK2, ZNF532, TNFRSF11A, NDUFS5, AKIRIN1, PCAT18, TRHDE, PSTPIP2, ST8SIA5, RERE, SLC14A1, C18ORF21, KLF5, ZNF521, PCDH9,
MEP1B, FGF14, WBP11P1, TNFRSF18, TTLL10, B3GALT6, SDF4, TNFRSF4, INO80C, SLFNL1, CTPS1, SLFNL1-AS1, MIR3975, SCMH1, FHOD3, FAM41C, CCBE1, HMGA2, RELCH, LMAN1, CPLX4, RAX, ASXL3, IMPACT, LINC00115,
OACYLP, RNF152, CELF4, MALT1, KIAA1328, SNORA70G, RAP1B, RHBDL2, KCTD1, SLC39A6, CDH2, ELP2, MIR302F, ZNF397, ZSCAN30, ZNF271P, ZNF24, ZNF396, WDR7, GRIP1, MIR187, MOCOS, SIGLEC15, GPC5-AS1, MIR4318,
EPG5, RNF138, TSPAN8, C1QTNF12, UBE2J2, SLC14A2, GRP, SEC11C, GALNT1, DTNA, MIR320C2, MIR622, MIB1, PIGN, LINC01128, CABYR, CDH7, CITED4, KCNQ4, LOC100507250, RNF125, BCL2, DNAJC15, MAPRE2, LRRIQ3,
KLHL14, LOC643542, PRAMEF10, PRAMEF4, TRAPPC8, SLC25A52, TTR, DSG2, LOC100652770, B4GALT6, DSC1, OSBPL1A, NEDD4L, KIF1B, CPSF6, MIR1279, LYZ, YEATS4, MIR4741, DSG1, PPIEL, SNORA55, PABPC4, LINC00410, PTPRB,
DSC2, NUP107, CABLES1, MCF2L, CTAGE1, KCNMB4, PTPRR, PPT1, RBBP8, DSG3, DSC3, DSG4, SLC15A5, GATA6, TMEM51, LINC00379, SPATA6, SERPINB3, SLC35E3, BEST3, LRRC10, CCT2, MIR3913-2, MIR3913-1, SLC35D4,
CNOT2, FRS2, RIOK3, CCDC178, LRRC42, LINC00907, MIR18A, MIR92A1, MIR17, MIR20A, MIR19A, MIR17HG, MIR19B1, MIR924HG, FBXW8, ANKRD30BP2, RAB3IP, RPRD1A

Low copy number (1316):
ZNF419 SOX2-OT PRKG1 VOPP1 LOC202181 MIR605 LRRTM2 SOX2 ZNF773 BMPR1A LDB3 CMPK2 C8orf44-SGK3 SGK3 PTTG3P C10orf90 PLAC8L1 LY86-AS1 TENM2 MCMDC2 CTNNA1 SIL1 CD48 LTO1 FGF19
CCND1 ANKRD40 LOC100134317 NCK2 NAMPT FZD3 KLF7 FGF4 MYEOV LUC7L3 WFIKKN2 TOB1-AS1 TOB1 MRGPRF MRGPRD FNDC3B LINC00665 NEDD9 POPDC1 FGF3 HOXB7 MRPL27 DLX3 ACSF2 RSAD1
CHAD EME1 LRRC59 TMEM92 PDK2 DLX4 SAMD14 CACNA1G-AS1 EPN3 MYCBPAP SPATA20 SGCA H1-9P PPP1R9B COL1A1 FAM117A SLC35B1 TAC4 FLJ45513 KAT7 HOXB-AS3 HOXB6 HOXB1 MIR10A HOXB2
HOXB3 HOXB4 HOXB5 NAALADL2 HOXB8 DELEC1 PI4KA ACOXL SOBP XYLT2 ABCC3 CBX1 MIR1203 SNX11 NFE2L1 UTP18 SNORD104 SNORA50C HOXB13 PRAC2 PRAC1 MIR3185 IGHMBP2 MIR196A1 HOXB9
NXPH3 PHB1 APOH CACNG5 CACNG1 LRP5 GAL TESMIN CTTN MIR548K FADD PPFIA1 XXYLT1 MRPL21 LOC284080 MIR152 COPZ2 CDK5RAP3 NME2 NME1-NME2 NME1 SPAG9 KCNH6 ACE FTSJ3
PSMC5 TCAM1P GH1 SMARCD2 PRR29 ICAM2 MILR1 MIR5047 DDX5 MIR3064 POLG2 PLEKHM1P1 ARHGAP27P1 DCAF7 TACO1 LOC729683 MAP3K3 LIMD2 STRADA CALCOCO2 GIP ATP5MC1 SNF8 UBE2Z LRRC37A3
PECAM1 GNA13 AMZ2P1 PHOSPHO1 FLJ40194 NGFR MIR634 NOL11 SNORA38B C17orf58 KPNA2 PSMD12 CACNG4 PNPO PRR15L PPP6R3 ANO1 MYH9 MIR3186 MIR4740 IGLL3P KHDRBS2 ITGA3 CACNA1G SP2
GGA3 MRPS7 LOC100287042 MIF4GD SLC25A19 MBTD1 TPCN2 CYB561 RGS9 CSHL1 SCN4A CD79B CEP95 TTLL6 CCDC47 IGF2BP1 GNGT2 ABI3 TMEM105 LINC00482 FAAP100 BPTF HELZ PRKAR1A MIR635
WIPI1 EIF4A3 CBX4 CCDC40 BAHCC1 CHMP6 NUP85 SUMO2 NT5C ARMC7 TBKBP1 KPNB1 TBX21 MIR636 JMJD6 METTL23 SRSF2 ST6GALNAC1 ST6GALNAC2 SPOP MRPL45P2 NPEPPS MRC2 SP6 MARCHF10
SCRN2 LRRC46 MRPL10 TSEN54 CASKIN2 TMEM94 MIR3678 LLGL2 TBX2 LINC02875 NACA2 TBX4 CHCT1 APPBP2 AXIN2 ERN1 DHX40 LOC440461 FSCN2 ACTG1 AMZ2 B4GALNT2 CPT1A MIR4524B MIR4524A
ABCA9 ABCA10 ABCA8 MIR4739 ENPP7 SGSH GAA CARD14 CBX8 FDXR CDR2L HID1 GRIN2C OTOP2 USH1G NAT9 MIR3615 NHERF1 CD300LF BAIAP2-DT KCTD2 JPT1 SLC16A5 MYL4 MIR4737
HEATR6 SPHK1 AANAT RHBDF2 PRPSAP1 UBALD2 SNORD1A SNORD1B SNORD1C SNHG16 SMURF2 FBF1 METTL2A TLK2 TSPAN10 PDE6G OXLD1 CCDC137 NPLOC4 TBC1D3P2 EFCAB3 SCARNA20 DDX42 TANC2 NDUFAF8
TEPSIN ABCA6 ENDOV MIR4730 ABCA5 SLC26A11 CBX2 SHANK2-AS1 ATP5PD MRPL58 OTOP3 FADS6 SLC38A12 RAB37 DOCK3 WNT3 DNER WNT9B MIR338 MIR1250 MIR657 MIR3065 FOXJ1 RNFT1 CA4
USP32 WFDC21P RPS6KB1 LOC653653 RPRML MIR5089 GOSR2 UBE2O MXRA7 PRCD CYGB TRIM47 CDC27 TRIM65 MRPL38 EVPL ZACN CDK3 GALR2 MIR4729 GDPD1 LINC00674 ARL16 SMIM5 RECQL5
GRB2 ERLN MIR3664 ABLIM2 PPM1D ENGASE KCNJ2-AS1 CEP131 SMG8 SLC16A6 LOC100294362 NPTX1 SYNGR2 TK1 AFMID IL40 SOCS3 BIRC5 TMEM235 MAP2K6 SCARNA16 SNHG20 SOX9 INTS2 TTTY11
ZNF804A EXOC7 MED13 RNF157-AS1 TMEM100 PCTP EFCAB13 ITGB3 TUBD1 GPRC5C CD300A OSBPL7 RNF157 TBC1D3P1-DHX40P1 PVALEF UNC13D TEN1-CDK3 ACOX1 TEN1 H3-3B HLF MMD SAP30BP PPP1R27 GCGR
P4HB MCRIP1 SLC25A10 MRPL12 HGS COG1 SSTR2 VCF1 CD300LB GPR142 BTBD17 ZNF652 KCNJ2 ARHGAP27 KCNJ16 MIR301A PRR11 FLJ45079 TMC6 TMC8 TNRC6C FLJ42102 DHCR7 MIR454 SKA2
CNTN5 DNAI2 LINC00511 CSH2 QRICH2 SPATA32 MAP3K14-AS1 MTVR2 MIR3614 COIL MFSD11 SRP68 WBP2 MIR4738 UNK CD300LD-AS1 CD300LD YPEL2 SCPEP1 ALYREF ARHGDIA ANAPC11 CPSF4L MTNAP1 KIF19
LGALS3BP CANT1 C1QTNF1-AS1 C1QTNF1 TIMP2 CEP295NL MAP3K14 SLC38A10 KRTAP5-7 KRTAP5-10 KRTAP5-11 KRTAP5-8 KRTAP5-9 FMNL1 NADSYN1 ARSG COX11 SEPTIN4 MTMR4 HEXIM1 HEXIM2 PPM1E C1QL1 HIGD1B KIF2B
LINC02089 MGC16275 RPL38 MAFG SIRT7 PYCR1 MAFG-AS1 PCYT2 NPB MYADML2 GH2 USP36 DGKE NOG TRIM25 RNF126P1 AKAP1 MFAP3 GALK1 SAP30L MYO15B BRIP1 C17orf67 HAND1 MIR3141
LOC100507351 RAD51C ACBD4 PGS1 GFAP DNAAF19 GJC1 TOM1L1 KIF18B EFTUD2 ADAM11 RNF213 NOTUM HCRTR2 GFRAL LINC02210 ARF2P FAM114A2 STXBP4 ITGB4 CUEDC1 CDC42EP4 LOC644172 TEX2 PLEKHM1
NFKBIE MIR4647 SLC35B2 TMEM151B HSP90AB1 SLC29A1 CNOT8 NMT1 DCAKD CD300LG SOST DUSP3 CFAP97D1 TTYH2 RBMY1A3P MIR4642 SPATS1 ASPSCR1 STRA13 LOC400620 DHX8 ETV4 IRGM FAXDC2 CD300E
MIR142 MIR4736 OR4D1 MSX2P1 DYNLL2 VEZF1 SRSF1 CEP112 DRC5 FBXO9 TEX14 PPY MPP2 GEMIN5 TRIM37 FAM215A RBMY3AP MRPL14 TMEM63B MPP3 CAPN11 TMEM101 NAGS MEOX1 GSTA3
DBF4B SUPT4H1 TSPOAP1-AS1 ANKFN1 SACK1B ZNF300 GPX3 ZNF300P1 DCXR GPS1 DUS1L RAC3 CDC5L LRRC45 STH KIF4B MRPS23 MIR2117 CSH1 MIR4316 OR4D2 MIR21 MRPL22 KRT16P2 AARS2
GSTA4 CILK1 GCM1 CDC23 KIF20A WNT8A ETF1 SNORD63 FAM53C HSPA9 REEP2 MIEN1 MIR4728 PGK2 CRISP3 CRISP2 TCAP PNMT STARD3 PGAP3 RNF145 LOC285629 UBLCP1 HSF5 SLC36A2
GLYATL3 RHAG C6orf141 FAM20A ITGA2B PYY HDAC5 G6PC3 GUSBP4 LSM12 FASN FAM86C1P TEX19 UTS2R CD7 GSTA5 CCDC69 GM2A MEIOC CCDC43 LSM11 BAG2 RAB23 THG1L C5orf52
TNIP1 GOLGA6L6 CLINT1 GOLGA8CP RFNG ARL4D LINC03040 LPO EPX MKS1 RPS16P5 MIR5685 ATOX1 COL21A1 IL17F IL17A MIR206 MIR133B HBEGF UBTF TMUB2 ATXN7L3 ELOVL5 ASB16-AS1 ASB16
EFHC1 PAQR8 LOC730101 MCM3 ZBED8 SLU7 MIR3142 PTTG1 C1QTNF2 MIR146A ADRA1B FABP6 GSTA7P SLC36A1 NEUROD2 PPP1R1B GFRA3 CDC25C EGR1 MMUT CENPQ CRISP1 LOC285626 KDM3B MRPS10
GUCA1B MAPT-IT1 SEC14L1 HROB ENPP5 ENPP4 RNF43 HAVCR1 HAVCR2 TIMD4 GARIN3 MED7 BMP5 SLC16A3 PPP1R2B SECTM1 DEFB133 DEFB114 DEFB112 DEFB113 DEFB110 CSNK1D PCDHB2 TAF7 SLC25A2
PCDHB4 KLHL31 FZD2 PCDHB5 PCDHGB8P PCDHB1 PCDHB6 PCDHB18P PCDHB19P PCDHB14 PCDHB15 PLA2G7 ANKRD66 SLC25A27 TDRD6 BEND6 SOX30 C5orf58 GRB7 MIR378E IK DND1 MIR3655 WDR55 NDUFA2
CD14 TMCO6 EIF4EBP3 APBB3 SLC35A4 SRA1 VEGFA GTPBP2 MAD2L1BP RSPH9 MRPS18A CYTH1 TFAP2D MPO TSPOAP1 SLC4A9 FCHSD1 HDAC3 LOC100505658 RELL2 ARAP3 SPARC PCDHB17P NBEAP1 IL12B
GRN SLC25A39 FAM171A2 RUNDC3A SLC4A1 IGIP PURA BRD8 NME5 CCNJL TTC1 GPATCH8 FAM13B SPATA31A1 VTRNA1-3 VTRNA1-1 MYOT PKD2L2 ADGRF5 GUCA1A FRS3 TOMM6 PRICKLE4 PGC LINC01193
NPY6RP RARS1 FBLL1 MIR103A1 MIR103B1 PANK3 PCDHB3 PCDHAC1 PCDHA12 PCDHA13 PCDHAC2 PCDHB16 LRRC1 MIR4641 NIPAL4 FNDC9 TTTY18 TTTY19 BAIAP2 TFEB GABRA6 MEP1A G3BP1 HARS1 HARS2
ZMAT2 TJAP1 LRRC73 DLK2 XPO5 POLR1C YIPF3 POLH SNORA74A SNHG4 TFAP2B NUDCD2 CCNG1 GRIA1 SPDL1 LOC100129216 HNRNPA0 SAP30L-AS1 ZNF451 KIAA1586 PCDHB7 PCDHB8 DNPH1 TTBK1 ZNF318
SLC22A7 CRIP3 TBCC ATP6V0CP3 BICRAL PEX39 RPL7L1 TINAG MIR3912 NMUR2 ITK TRAM2 CYSTM1 PFDN1 OGFOD3 PWWP2A VTRNA1-2 GABRB2 HOMER2 ADGRF1 ECSCR TTTY5 RBMY2FP BYSL MED20
ZPBP2 LOC646214 CDK12 ADGRF4 OPN5 ADGRF2P NCR2 TREML3P TREML5P TREML4 TREM1 TREML1 TREM2 APOBEC2 OARD1 TSPO2 PCDHB13 PCDHB12 PCDHB11 TAF8 CYP39A1 FOXP4 SPACA5B SPACA5 LINC01366
FOXI1 MIR586 ANKHD1-EIF4EBP3 ANKHD1 MIR218-2 IKZF3 CHEK2P2 LINC01512 CHAT ADRB2 HMMR SH3TC2 SPRY4 DIAPH1 AFAP1L1 MIR143 MIR145 GNPDA1 RNF14 PLCD3 IL17B PCDH1 LOC729080 LINC00469 KRTAP9-9
PTK7 SRF CUL9 PRPH2 UBR2 NPM1 GSDMB FGF18 PITPNC1 LOC285627 HERC2P3 SPPL2C STING1 MZB1 SLC23A1 PROB1 SPATA24 TMEM14A USP49 RUNX2 STAC2 CACNB1 RPL19 ARL5C KLHDC3
GNMT KLC4 CNPY3 PTCRA MEA1 RRP36 PPP2R5D PEX6 CUL7 MRPL2 PLXDC1 FBXO47 LRRC37A11P NDFIP1 CYBC1 HEXD NFYA UNC5CL FOXK2 PCDHB9 PCDHB10 CYFIP2 RPTOR KCNMB1 TRERF1
KRTAP4-9 KRTAP4-1 KRTAP4-3 KRTAP4-2 KRTAP4-5 KRTAP4-4 KRTAP4-6 UPK1A UPK1A-AS1 ETV2 ZBTB32 COX6B1 TMEM147 LOC100506469 GAPDHS ATP4A HAUS5 RBM42 PROSER3 LIN37 ARHGAP33 PRODH2 HSPB6 U2AF1L4 PSENEN
IGFLR1 TDRG1 MIR5197 LINC00910 LARP1 MIR3165 FOLR3 LAMTOR1 RNF121 IL18BP LOC100133315 CSNK1A1 KRT10-AS1 KRT10 KRT28 KRT39 KRT12 KRT23 KRT20 KRTAP3-2 KRTAP3-3 KRTAP3-1 KRT40 KRTAP1-5 MAT2B
TREML2 TNFRSF21 CD74 TCOF1 RPS14 ARSI CAMK2A KLHL3 MIR874 CLTC GRPEL2 PCYOX1L PCDH12 KRTAP9-2 MYOZ3 SUGCT RBM22 PTRH2 TLX3 ORMDL3 RAB40B ARHGEF37 HMGXB3 TIGD6 SLC26A2
PDE6A ATP10B FN3K FN3KRP MAPT-AS1 C6orf132 DNAJC18 ABCC10 KRTAP9-4 NLRP4 LASP1NB LOC100131347 SPINK6 SPINK7 NARF C5orf46 SPINK14 FFAR2 PTCHD4 FBXO38 KRTAP4-7 GPR179 MRPL45 GLRA1 HTR4
LCP2 GABRA1 KRTAP9-1 LRFN3 KRTAP4-8 KRTAP4-12 POLR2I WDR62 NPHS1 HCST TYROBP KMT2B CXADRP2 LINC00951 FOLR2 FOLR1 PHOX2A INPPL1 SPMAP1 MLIP-IT1 MIR4727 SNORA21 CWC25 PIP4K2B MOCS1
MATR3 KRTAP1-3 HAMP USF2 CDX1 LSR MIR585 DELE1 FLOT1 IER3 TUBB MDC1 MIR139 PKHD1 MGAT5B MED1 SYNPO DCTN4 IGFBP4 SMIM3 NRG2 KRT26 KRT27 KRT25 CSF3
LRRC3C GSDMA PSMD3 GJD3 KRT222 SMARCE1 HMGCLL1 CXXC5 DNAH17 NBEAL1 TBCB COX7A1 NLRP13 ZNF750 ZNF565 ZNF146 SCGB3A2 SBSN KRTAP9-8 ADAM19 KRTDAP DMKN GABRP HLA-DRB1 LOC100128682
SOCS7 GABRG2 THAP8 CLIP3 ALKBH6 SDHAF1 ATAT1 C6orf136 DHX16 NRM PPP1R18 NFKBID APLP1 KIRREL2 KCTD16 ARHGAP26-AS1 SPINK9 YIPF5 NUMA1 LRTOMT ANAPC15 MIR4726 MIR4734 PCGF2 EPOP
MLLT6 CISD3 PSMB3 PAIP2 RPL23 FAM187B SDK2 SLC6A7 CARMN PCDHGC3 PCDHGC4 PCDHGC5 NDST1 TNS4 CCR7 PDE2A STARD10 MIR4692 ARAP1 SGCD DST GSTA1 WDR45B CCND3 FXYD3
HPN ZNF792 FXYD7 FXYD1 LGI4 SCN1B GRAMD1A HPN-AS1 CAPNS1 SMIM17 ZNF470 ZNF71 ADCY10P1 SHANK2 GALNT10 GRXCR2 NR1D1 POU4F3 HMHB1 KRTAP4-11 SYNE4 KCNK16 CLPB KCNK17 WWC1
GTF2H4 SFTA2 VARS2 MIR4640 DDR1 RPL26L1 LOC100268168 DUSP1 EBF1 MUC21 MIR5196 SLC36A3 NLRP5 FBXW11 ATG16L2 FBXL20 NKX2-5 MAPT KRT24 MED24 THRA CDC6 CCDC57 RARA TOP2A
CSF1R PPARGC1B MIR4634 SPINK1 FXYD5 TBCD NLRP8 CPEB4 ZNF835 ZFP28 BOD1 RCAN2 RAPGEFL1 LINC00904 TCERG1 GPR151 PPP2R2B-IT1 LARS1 RBM27 HLA-E GNL1 HLA-C RANBP17 EIF1 GAST
C6orf15 CDSN POU5F1 TCF19 HCG27 MUC22 SNORA74B NR3C1 ANXA6 MUCL3 GALP CD22 PDGFRB KRT38 LOC100505782 KRT31 LASP1 G6PC1 AARSD1 RND2 PTGES3L-AARSD1 VAT1 RPL27 CREBRF IFI35
PTGES3L KRTAP9-3 PSORS1C2 OR12D2 OR11A1 OR14J1 OR5V1 OR12D3 OR10C1 TRIM27 LOC401242 LOC100129636 ZNF311 OR2W1 OR2B3 RELT
